Cell type: Regulatory T (Treg) cell, Pancreas
Species: Homo sapiens
Database: CellMarker 2.0
Papers: Risk variants disrupting enhancers of TH1 and TREG cells in type 0 diabetes. Proceedings of the National Academy of Sciences of the United States of America 2019 (PMID 30910956)
Tissue: Pancreas
Condition: normal

Marker genes (4):
- IL2RA (interleukin 2 receptor subunit alpha): reported as CD25; review (PMID 30910956)
- CD4 (CD4 molecule): review (PMID 30910956)
- CD3: review (PMID 30910956)
- IL7R (interleukin 7 receptor): reported as CD127; review (PMID 30910956)
